# RP11-810M2.2

Organism: Homo sapiens
Source: miEAA, NPInter mature

microRNAs (7):
- hsa-miR-129-5p
- hsa-miR-369-3p
- hsa-miR-374a-3p
- hsa-miR-374b-3p
- hsa-miR-486-3p
- hsa-miR-490-3p
- hsa-miR-892c-3p
